GOBP_NEGATIVE_REGULATION_OF_STEM_CELL_DIFFERENTIATION
Mus musculus, MSigDB 2026.2.Mm, GO biological process

negative regulation of stem cell differentiation

Exact source: GO:2000737

Members (27):
Ncoa3 Notch1 Gsk3b Nelfb Esrrb Lbh Hnrnpu Prickle1 Jag1 Nfe2l2 Cdk13 Ythdf2 N4bp2l2 Trim6 Rest Stat3 Ccnk Tcf15 Yap1 Tmsb4x Mir154 Hes1 Zfp36l2 Mir125a Hspa9
Cdk12 Hes5
